# sodium-dependent multivitamin transmembrane transporter activity

Organism: Canis lupus familiaris
Source: Gene Ontology annotations
Aspect: molecular function
Evidence codes: IBA biological aspect of ancestor

Enables the transfer of a solute or solutes from one side of a membrane to the other according to the reaction: multivitamin(out) + Na+(out) = multivitamin(in) + Na+(in). Multivitamins include pantothenate, biotin and lipoate.

Genes annotated directly (1):
- SLC5A6 (solute carrier family 5 member 6): enables, IBA

Identifier: GO:0008523
Parent terms: is a solute:sodium symporter activity; is a vitamin transmembrane transporter activity
